Gene list: MP:0000157 abnormal sternum morphology
Species: Mus musculus
Database: Enrichr library MGI Mammalian Phenotype 2017
Set type: genes associated with a phenotype

Genes (67):
Kmt2a Csrnp1 Crebbp Mllt3 Ash1l Flnb Cbfb Sgpl1 Hoxc8 Schip1 Ptch1 Sema3a Fgf9 Tab1 Jarid2 Pkdcc Mks1 Sox9 Psen1 Hoxb Foxh1 Arid5b Glce Phc2 Uncx
Cacna1s Pax1 Tgfb2 Amn Myog Zfand5 Bmp7 Nxn Fuz Tgfbr3 Sox5 Stac3 Ssbp3 Smad3 Pgap1 Brca2 Sox6 Ccn2 Foxc1 Hoxb4 Hspg2 Kif7 Igf2 Pdgfra Zfp950
Flna Lasp1 Hoxb8 Hoxb2 Phc1 Hoxc9 Alkbh1 Zeb1 Vangl2 Amer1 Map3k4 Fgfr2 Pds5a Fras1 Mtf2 Dmrt2 Tiparp
